# Lymphoblastoid BTO:0000773 X127.126 HM40.GM12340

Organism: Homo sapiens
Source: Enrichr library ProteomicsDB 2020
Set type: proteins with high abundance in a cell line or tissue by mass spectrometry
Resource: https://www.proteomicsdb.org/

Genes (271):
AAMP, ABLIM3, ACCS, ADAT1, AHDC1, AKNA, ALG1, ANAPC4, ANKRD35, AP3S1, APC, ARFGAP2, ARHGAP39, ARL6IP6, ARPC5L, ARPP19, ASCC1, ASH1L, ATAD1, ATAD3B, AVEN, BARD1, BATF, BCL10, BCOR,
BET1L, C1orf35, C4BPA, C8orf33, CAB39, CAPN7, CASC3, CASZ1, CBFA2T2, CBR4, CCNK, CD300A, CD38, CD53, CDC27, CDCA3, CDK11B, CEP170, CEPT1, CHCHD1, CHCHD4, CHSY1, CLDND1, COIL, COPB1,
COPS7B, COX14, CRYM, CSPP1, CTBP1, DDX50, DENND3, DICER1, DMAP1, DPF2, DPP9, DTX3L, DYRK1A, EAF1, EDF1, EIF2AK2, EIF2B5, EPC1, EVI5, EXOC2, FAAP100, FAHD2A, FANCD2, FANCG, FBXO11,
FBXO45, FBXO7, FCER1G, FOCAD, GALK2, GIMAP2, GINS3, GMEB1, GMPPA, GOLGA7, GPBP1, GSDMD, GTF2B, GTF2IRD1, GTPBP1, H1-5, HLA-DQA2, HMGCL, HSH2D, HSPA14, HUS1, IBTK, IDH3B, IFIT1, IFIT2,
IGHA1, IGLV3-1, IL4I1, INPP1, INSR, INTS10, IPCEF1, ISG20, ITGB8, IVL, JTB, KCTD18, KDM6A, KGD4, KLF16, KRR1, LAMP3, LARP6, LAT2, LATS1, LBR, LGSN, LMTK2, LNPEP, LRBA,
LYRM4, LYST, LZTR1, MANSC1, MBD2, METTL2B, MFSD6, MGMT, MIEN1, MKRN2, MORF4L2, MRE11, MRPL11, MRPS18A, MRPS2, MT-CO3, NAA10, NAGA, NCF2, NDEL1, NDUFAF4, NDUFAF5, NDUFS8, NEDD9, NME7,
NOTCH1, NSA2, NSUN4, NT5DC4, PARP9, PDAP1, PDSS2, PEX11B, PGLS, PHF12, PHF21A, PLAC8, PLEKHF1, PLXNA2, PMM2, PNPT1, POLA2, POLI, POLR1E, PPIP5K2, PPP1R12B, PPP3R1, PPP4R2, PREPL, PRKRA,
PRRC2B, PSD3, PSMD10, PSMD13, PTBP3, QTMAN, RABL3, RANBP10, RBBP9, RBM39, REST, RGL2, RILPL2, RLIG1, RNASEH2A, RNF113A, RNF34, RPF2, RPL7L1, RPS19BP1, RRP1, SCIMP, SCO1, SELENOH, SELENOS,
SEMA4D, SENP6, SIK2, SLC1A4, SLC38A1, SLC7A6OS, SMARCC2, SNX14, SP1, SPG7, SPN, SREBF2, STARD13, STAT3, SYF2, SYNJ2, TBC1D12, TBX3, TCF3, TDP2, TERF1, TERF2IP, TLK2, TM7SF2, TMC8,
TMED8, TMEM167A, TMEM9B, TNRC18, TNRC6B, TNRC6C, TOE1, TP53RK, TPCN1, TRERF1, TRIM23, TRPV2, TSC22D3, TSR2, TTC21B, TTC7A, TTYH3, TXNDC11, UBA3, UBLCP1, UBR4, UCHL5, USF1, USP13, USP40,
UTP11, VAC14, VBP1, VKORC1, VRK3, VTI1A, WDR24, WDR33, WDR4, XPNPEP1, XRCC1, YME1L1, YTHDC1, YY1, ZBTB2, ZC2HC1A, ZCCHC4, ZFHX3, ZNF706, ZNF830, ZPR1
